Relations of Homo sapiens PRSS35 in curated interaction databases, through Pathway Commons

PRSS35 interacts with C1QBP (BioGRID) [PMID 27499296]; ECH1 (BioGRID) [PMID 27499296]; H2BC9 (IntAct/BioGRID) [PMID 30021884]; MTFMT (BioGRID) [PMID 27499296]; MYC (BioGRID) [PMID 35013218]; MYCN (BioGRID) [PMID 35013218]; OXCT1 (BioGRID) [PMID 27499296].